LINC01018 (long independently transcribed non-coding RNA 1018)
Homo sapiens, LncTarD

Positively regulated targets (1):
- FOXO1 (forkhead box O1): Hepatocellular carcinoma, ceRNA(miR-182-5p), cell proliferation(-);apoptosis process(+); PMID 31021172
